GO term: nucleus localization
Species: Schizosaccharomyces pombe
Database: Gene Ontology annotations
Description: Any process in which the nucleus is transported to, and/or maintained in, a specific location within the cell.
Identifier: GO:0051647
Synonyms: cell nucleus localization; establishment and maintenance of nucleus localization; localization of nucleus; nucleus localisation
Parent terms: is a organelle localization
Child terms with annotated genes: nuclear migration (23)
Aspect: biological process
Evidence codes: IMP mutant phenotype

Genes annotated directly (1):
- klp5 (kinesin-8 family plus-end directed microtubule motor Klp5): involved in, IMP PMID:25763975

Further genes annotated to more specific terms (23):
alp4 arp1 arp10 ase1 atb2 dhc1 dic1 dlc1 dlc2 dli1 jnm1 klp2 mal3 mcp6 mto1 mto2 mug5 myo1 myp2 nda2 nda3 num1 ssm4
